Organism: Homo sapiens
Source: Harmonizome dataset HPO Gene-Disease Associations
Set type: phenotype
Association: gene-phenotype associations by mapping disease genes to disease phenotypes
Measurement: association by data aggregation

Genes (11):
- ASCC1 (activating signal cointegrator 1 complex subunit 1)
- CTHRC1 (collagen triple helix repeat containing 1)
- FH (fumarate hydratase)
- KIT (KIT proto-oncogene, receptor tyrosine kinase)
- MSR1 (macrophage scavenger receptor 1)
- PDGFRA (platelet derived growth factor receptor alpha)
- RHBDF2 (rhomboid 5 homolog 2)
- SDHA (succinate dehydrogenase complex flavoprotein subunit A)
- SDHB (succinate dehydrogenase complex iron sulfur subunit B)
- SDHC (succinate dehydrogenase complex subunit C)
- STK11 (serine/threonine kinase 11)

Set: esophageal neoplasm
A tumor (abnormal growth of tissue) of the esophagus. (Human Phenotype Ontology, HP_0100751)
Link: http://compbio.charite.de/hpoweb/showterm?id=HP:0100751
